CUX1
Homo sapiens, miEAA, miRTarBase mature

microRNAs (7):
hsa-let-7b-5p, hsa-miR-155-5p, hsa-miR-18b-5p, hsa-miR-218-5p, hsa-miR-455-3p, hsa-miR-877-3p, hsa-miR-92a-3p
